Disease: Weill-Marchesani syndrome 2
Species: Mus musculus
Database: Alliance of Genome Resources disease annotations
Description: A Weill-Marchesani syndrome that has material basis in heterozygous mutation in the FBN1 gene on chromosome 15q21.
Identifier: DOID:0061274
Synonyms: GEMMS; GEMSS Syndrome; Glaucoma, Ectopia, Microspherophakia, Stiff joints, Short stature syndrome; Glaucoma-Lens Ectopia-Microspherophakia-Stiffness-Shortness Syndrome; WEILL-MARCHESANI SYNDROME 2, DOMINANT; Weill Marchesani syndrome, autosomal dominant
Parent terms: is a Weill-Marchesani syndrome; is a autosomal dominant disease; is a glaucoma; is a arthropathy; is a Ectopia Lentis; is a Growth Disorders
Evidence codes: IEA electronic annotation

Associated genes (1):
- Fbn1 (fibrillin 1): implicated via orthology, IEA based on FBN1 (Hsa)
